# GOBP_NEGATIVE_REGULATION_OF_ACTIVATED_T_CELL_PROLIFERATION

Organism: Mus musculus
Source: MSigDB 2026.2.Mm, GO biological process

negative regulation of activated T cell proliferation

Members (13):
Arg1 Btn2a2 Casp3 Cd274 Crtam Ido1 Laptm5 Lrrc32 Pdcd1lg2 Prkar1a Prnp Rc3h1 Scrib

Exact source: GO:0046007
